tRNA metabolic process
Saccharomyces cerevisiae S288C, Gene Ontology annotations

The chemical reactions and pathways involving tRNA, transfer RNA, a class of relatively small RNA molecules responsible for mediating the insertion of amino acids into the sequence of nascent polypeptide chains during protein synthesis. Transfer RNA is characterized by the presence of many unusual minor bases, the function of which has not been completely established.

Identifier: GO:0006399
Synonyms: tRNA metabolism
Parent terms: is a RNA metabolic process
Child terms with annotated genes: tRNA processing (133); tRNA transcription (19); tRNA decay (18); tRNA aminoacylation (41); aminoacyl-tRNA metabolism involved in translational fidelity (11)
Aspect: biological process
Evidence codes: IBA biological aspect of ancestor; IMP mutant phenotype

Genes annotated directly (1):
- DTD1 (D-tyrosyl-tRNA(Tyr) deacylase): involved in, IMP PMID:10918062; IBA

Further genes annotated to more specific terms (208):
TUM1 RRP4 TRM2 MSD1 XRN1 LSM4 TYW3 RRP43 LSM7 RPC34 RPR1 CEG1 TRM13 SLM5 RPM2 POP4 POP6 PSP2 RPC17 GRS2 RPC11 GTF1 TRM732 AIR1 GON7
TAD3 AIR2 MSW1 LHP1 TRM11 MOD5 RRP40 TRM12 TGS1 BUD32 DST1 POP5 DIS3 HER2 TRM3 LSM2 GEP5 FRS2 PAP2 ELP2 RPC25 AIM10 CRS1 LSM6 TYW1
YHR020W NAB3 KTI11 TRM44 PET309 TRM112 SEN54 POP7 RRP6 SEN15 TRL1 MSR1 DUS4 GRS1 URM1 RET1 PUS2 LSM8 SMM1 PCC1 RPB8 KAE1 RPB10 MSS1 MTO1
PPM2 RNH70 TRM9 TCD1 SLM3 FRS1 HRR25 RPC37 SKI6 RPB5 SIT4 CGI121 GCD14 RRP46 UBA4 RPR2 RPO31 RPC10 MSY1 SEN34 ELP3 TRM1 MEX67 PTA1 TRM5
TAN1 THS1 DEG1 TPT1 MSE1 ISM1 NCS6 MSK1 DED81 PUS6 SEN1 TRZ1 GLN4 TRM82 NCS2 MTR4 TRM8 NRD1 LSM3 NBP35 POA1 CLP1 TAD2 YNL040W QRI7
BUD27 TYS1 TAD1 IKI3 KTI12 ELP4 ALA1 POP1 DUS3 SNM1 MES1 TRF5 RTT10 TRM10 DUS1 RPC19 MTR2 GUS1 CCA1 RPM1 ARC1 RRP42 YDR341C PTC1 MST1
CSL4 PUS4 THG1 MSF1 SAP185 PET130 WRS1 KRS1 GCD10 POP8 PUS9 ATS1 RIT1 RPC31 PUS7 RRG1 RPP1 MSM1 RPC53 CFD1 POP3 ILS1 TRM7 DPS1 DIA4
NAM2 PET112 RRP45 CIA1 ISU1 TCD2 KRE33 SAP190 RIB2 SUA5 MTR3 NCL1 RPC40 IKI1 SWM2 RPO26 ELP6 ABP140 FMT1 PDL32 NFS1 ISU2 VAS1 RRG8 CBR1
LSM5 HTS1 SEN2 MET22 RPC82 SES1 CDC60 PUS1
